gamma-delta T cell differentiation
Canis lupus familiaris, Gene Ontology annotations

The process in which a relatively unspecialized hemopoietic cell acquires specialized features of a gamma-delta T cell. A gamma-delta T cell is a T cell that expresses a gamma-delta T cell receptor complex.

Identifier: GO:0042492
Synonyms: gamma-delta T lymphocyte differentiation; gamma-delta T-cell differentiation; gamma-delta T-lymphocyte differentiation
Parent terms: is a T cell differentiation; is a gamma-delta T cell activation
Child terms with annotated genes: gamma-delta T cell lineage commitment (1)
Aspect: biological process
Evidence codes: IEA electronic annotation

Genes annotated directly (1):
- JAG2 (jagged canonical Notch ligand 2): involved in, IEA

Further genes annotated to more specific terms (1):
SCART1
